TIPARP
Homo sapiens, Enrichr library Enrichr Submissions TF-Gene Coocurrence

Set type: genes that most often occur with a transcription factor in gene lists submitted by users
Resource: http://amp.pharm.mssm.edu/Enrichr

Genes (299):
ABCA1, ADAMTS1, ADM, ADRB2, AHNAK, AHR, AKAP12, ALCAM, ANXA1, ANXA2, ARID5B, ARL4C, ARRDC3, ATF3, ATP1B1, AURKB, B2M, BAG3, BAMBI, BASP1, BCL3, BCL6, BHLHE40, BIRC3, BTG1,
BTG2, CA2, CAV1, CCL2, CCN1, CCN2, CCND1, CCND2, CCNG2, CCNL1, CD44, CD55, CD83, CD9, CDC42EP3, CDKN1A, CDKN1B, CEBPB, CEBPD, CEMIP2, CHAC1, CITED2, CLIC4, COLEC11, CRIM1,
CSRNP1, CSRP1, CSTB, CTDSP2, CXCL10, CXCL2, CXCR4, CYP1B1, DDIT3, DDIT4, DDR2, DHRS3, DLC1, DNAJB1, DNAJB4, DNAJB9, DPYSL2, DUSP1, DUSP10, DUSP4, DUSP5, DUSP6, EDN1, EFNA2, EFNB2,
EGR1, EGR2, EGR3, EIF1, ELL2, ELOVL6, EMP1, ENC1, EPHA2, EPRS1, ERRFI1, ETS1, ETS2, F3, FABP5, FANCA, FAT1, FEM1C, FHL2, FKBP5, FLNB, FN1, FNDC3B, FOS, FOSB,
FOSL1, FOSL2, FRMD6, FTH1, GABARAPL1, GADD45A, GADD45B, GADD45G, GBP2, GDF15, GEM, GJA1, GLRX, GLUL, GRN, H1-2, HBEGF, HECA, HERPUD1, HES1, HIF1A, HMGCR, HMGCS1, HMOX1, HOOK1,
HOOK2, HSPA1A, HSPA5, HSPA8, HSPB1, HSPH1, HTRA1, ICAM1, ID1, ID2, ID3, IDI1, IER2, IER3, IER5, IFIT2, IFIT3, IFITM3, IFRD1, IGFBP3, IGFBP4, IL1B, IL6, IL6ST, INSIG1,
IRF1, IRS2, ISG20, ITGA6, ITM2C, IVNS1ABP, JAG1, JUN, JUNB, JUND, KLF10, KLF2, KLF4, KLF6, KLF9, LDLR, LGALS3, LRIG1, MAFB, MAFF, MAP3K8, MAT2A, MCL1, MRTFA, MSMO1,
MT2A, MTHFD2, MXD1, MYC, NABP1, NAMPT, NCOA3, NDRG1, NEDD9, NET1, NFE2L2, NFIL3, NFKBIA, NFKBIZ, NR3C1, NR4A1, NR4A2, NR4A3, NRIP1, ODC1, PCDHB16, PDE4B, PDK4, PDLIM1, PDPK1,
PELI1, PER1, PFKFB3, PHLDA1, PIK3R1, PIM1, PIM3, PLAUR, PLIN2, PLK2, PLPP3, PLSCR1, PMAIP1, PMEPA1, PMP22, PNP, PNRC1, POLR1G, PPP1R15A, PRNP, PRSS23, PTGER4, PTGS2, PTP4A1, PTP4A3,
PXDN, RAB31, RGCC, RGS2, RHOB, RND3, S100A10, S100A4, S100A6, SAT1, SDC4, SERPINB8, SERPINE1, SERPINE2, SERTAD1, SGK1, SIK1, SKIL, SLC20A1, SLC2A1, SLC2A3, SLC38A2, SLC3A2, SLC7A11, SLC7A5,
SMAD3, SMAD7, SMIM29, SOAT2, SOCS2, SOCS3, SOD2, SOX4, SPP1, SPRY2, SQSTM1, SRGN, ST3GAL5, STAT1, TENT5A, TES, TFRC, TGFBI, TGFBR2, TGIF1, TGM2, THBS1, TIMP1, TIMP2, TIMP3,
TINAGL1, TNFAIP3, TNFRSF12A, TOB1, TRAF3, TRIB1, TRIB3, TSC22D1, TSC22D3, TUBB2A, TUBB6, TXNIP, TXNRD1, UGCG, VCAN, VEGFA, VIM, VSIG2, WSB1, XBP1, ZFAND5, ZFP36, ZFP36L1, ZFP36L2
